Organism: Homo sapiens
Source: miEAA, miRTarBase mature

microRNAs (19):
- hsa-miR-1910-3p
- hsa-miR-339-5p
- hsa-miR-2355-5p
- hsa-miR-548x-3p
- hsa-miR-548aq-3p
- hsa-miR-1827
- hsa-miR-1266-3p
- hsa-miR-548am-3p
- hsa-miR-548ah-3p
- hsa-miR-6758-5p
- hsa-miR-5582-3p
- hsa-miR-6856-5p
- hsa-miR-548j-3p
- hsa-miR-3156-5p
- hsa-miR-8485
- hsa-miR-548ae-3p
- hsa-miR-377-3p
- hsa-miR-6511a-5p
- hsa-miR-548aj-3p

microRNA set: IGSF9
